# mitotic cell cycle phase transition (GO:0044772)

Organism: Mus musculus
Source: miEAA, GO Annotations indirect mature

microRNAs (58):
mmu-let-7b-5p, mmu-miR-122-5p, mmu-miR-124-3p, mmu-miR-125b-2-3p, mmu-miR-129-5p, mmu-miR-133a-3p, mmu-miR-145a-5p, mmu-miR-148a-3p, mmu-miR-148b-3p, mmu-miR-152-3p, mmu-miR-15a-5p, mmu-miR-16-5p, mmu-miR-181a-5p, mmu-miR-1897-5p, mmu-miR-195a-5p, mmu-miR-1960, mmu-miR-199a-5p, mmu-miR-1b-5p, mmu-miR-201-5p, mmu-miR-208a-3p, mmu-miR-208b-3p, mmu-miR-26a-5p, mmu-miR-297b-3p, mmu-miR-302a-3p, mmu-miR-3071-5p,
mmu-miR-30e-5p, mmu-miR-324-3p, mmu-miR-329-3p, mmu-miR-335-3p, mmu-miR-34a-5p, mmu-miR-362-3p, mmu-miR-425-5p, mmu-miR-449a-5p, mmu-miR-466a-3p, mmu-miR-466b-3p, mmu-miR-466c-3p, mmu-miR-466d-3p, mmu-miR-466d-5p, mmu-miR-466e-3p, mmu-miR-466i-5p, mmu-miR-466k, mmu-miR-466l-5p, mmu-miR-466m-3p, mmu-miR-466n-3p, mmu-miR-466o-3p, mmu-miR-466p-3p, mmu-miR-467g, mmu-miR-497a-5p, mmu-miR-499-5p, mmu-miR-503-5p,
mmu-miR-5110, mmu-miR-5113, mmu-miR-540-3p, mmu-miR-541-5p, mmu-miR-669m-3p, mmu-miR-692, mmu-miR-758-3p, mmu-miR-9-5p
